Gene set: PMC4893630-srep27357-s5.xls-IP Up DOWN B2-Unnamed 8
Species: Homo sapiens
Database: Enrichr library Rummagene signatures
Study: PMC4893630
Set type: gene sets mined from supplementary tables of open-access papers
Resource: https://rummagene.com/

Labelled up (14):
- SVEP1 (sushi, von Willebrand factor type A, EGF and pentraxin domain containing 1)
- PTPRE (protein tyrosine phosphatase receptor type E)
- FUT8 (fucosyltransferase 8)
- PTPRC (protein tyrosine phosphatase receptor type C)
- A1CF (APOBEC1 complementation factor)
- GJC1 (gap junction protein gamma 1)
- GSTM2 (glutathione S-transferase mu 2)
- APAF1 (apoptotic peptidase activating factor 1)
- DCLK1 (doublecortin like kinase 1)
- CHDH (choline dehydrogenase)
- SLC11A2 (solute carrier family 11 member 2)
- GHSR (growth hormone secretagogue receptor)
- SPTB (spectrin beta, erythrocytic)
- NTSR2 (neurotensin receptor 2)
